Disease: syndactyly-telecanthus-anogenital and renal malformations syndrome
Species: Homo sapiens
Database: Alliance of Genome Resources disease annotations
Description: A syndrome characterized by toe syndactyly, telecanthus and anogenital and renal malformations that has material basis in heterozygous mutation in the FAM58A gene on chromosome Xq28.
Identifier: DOID:0111931
Synonyms: STAR; STAR Syndrome; Syndactyly with Renal and Anogenital Malformations; toe syndactyly, telecanthus, and anogenital and renal malformations
Parent terms: is a autosomal dominant disease; is a syndactyly; is a syndrome; is a Urogenital Abnormalities; is a Hypertelorism
Evidence codes: IAGP association of genotype and phenotype

Associated genes (1):
- CCNQ (cyclin Q): implicated, IAGP
